# glutamatergic synapse (GO:0098978)

Organism: Rattus norvegicus
Source: miEAA, GO Annotations indirect mature

microRNAs (42):
- rno-let-7d-5p
- rno-miR-1-3p
- rno-miR-10b-5p
- rno-miR-124-3p
- rno-miR-128-3p
- rno-miR-132-3p
- rno-miR-133a-3p
- rno-miR-133a-5p
- rno-miR-134-5p
- rno-miR-139-5p
- rno-miR-140-3p
- rno-miR-141-3p
- rno-miR-145-5p
- rno-miR-146a-5p
- rno-miR-16-5p
- rno-miR-17-5p
- rno-miR-181a-5p
- rno-miR-200a-3p
- rno-miR-206-3p
- rno-miR-21-3p
- rno-miR-21-5p
- rno-miR-223-3p
- rno-miR-24-3p
- rno-miR-26a-5p
- rno-miR-290
- rno-miR-292-5p
- rno-miR-298-5p
- rno-miR-29a-3p
- rno-miR-29b-3p
- rno-miR-29c-3p
- rno-miR-30a-5p
- rno-miR-30e-5p
- rno-miR-320-3p
- rno-miR-34a-5p
- rno-miR-350
- rno-miR-376b-5p
- rno-miR-378a-3p
- rno-miR-450a-5p
- rno-miR-497-5p
- rno-miR-499-5p
- rno-miR-93-5p
- rno-miR-98-5p
